Organism: Rattus norvegicus
Source: miEAA, miRTarBase mature

microRNAs (1):
- rno-miR-34a-5p

microRNA set: Mycn
